# Pontocerebellar Hypoplasia

Organism: Homo sapiens
Source: Harmonizome dataset DisGeNET Gene-Disease Associations
Set type: disease
Association: gene-disease associations curated from genetic association studies
Measurement: genetic association by data aggregation from genome-wide association and other genetic association studies

Genes (22):
- CRYGD (crystallin gamma D)
- EXOSC9 (exosome component 9)
- SEPSECS (Sep (O-phosphoserine) tRNA:Sec (selenocysteine) tRNA synthase)
- PCCA (propionyl-CoA carboxylase subunit alpha)
- VPS53 (VPS53 subunit of GARP complex)
- PCLO (piccolo presynaptic cytomatrix protein)
- TSEN54 (tRNA splicing endonuclease subunit 54)
- PCCB (propionyl-CoA carboxylase subunit beta)
- VIM (vimentin)
- EXOSC8 (exosome component 8)
- TSEN15 (tRNA splicing endonuclease subunit 15)
- TBC1D23 (TBC1 domain family member 23)
- SULT2A1 (sulfotransferase family 2A member 1)
- ZAP70 (zeta chain of T cell receptor associated protein kinase 70)
- MTDH (metadherin)
- VRK1 (VRK serine/threonine kinase 1)
- EXOSC3 (exosome component 3)
- TP53 (tumor protein p53)
- CLP1 (cleavage factor polyribonucleotide kinase subunit 1)
- AMPD2 (adenosine monophosphate deaminase 2)
- COL11A1 (collagen type XI alpha 1 chain)
- COASY (Coenzyme A synthase)

Link: https://www.disgenet.org/browser/0/1/0/C1842687
